Organism: Caenorhabditis elegans
Source: WormEnrichr library RNAi Phenotypes WormBase 2018
Set type: genes associated with a phenotype

Genes (20):
prp-38 ddx-23 cyp-31A2 cyp-31A3 T04A8.7 rpb-3 mix-1 cyp-31A5 gfat-2 C36B1.14 spd-5 eftu-2 sart-3 ruvb-2 npl-4.1 pcn-1 npl-4.2 gfat-1 pri-2 rpn-9

Gene set: polar body reabsorbed one two early emb WBPhenotype:0001150
